biotin deficiency
Rattus norvegicus, Rat Genome Database disease ontology annotations

A nutritional deficiency disease that is characterized by thinning of the hair (often with loss of hair color), and red scaly rash around the eyes, nose, and mouth.

Identifier: DOID:0050810
Synonyms: B7 deficiency
Parent terms: is a nutritional deficiency disease; is a biotinidase deficiency
Evidence codes: ISO sequence orthology

Genes annotated directly (1):
- Btd (biotinidase): ISO from ClinVar PMID:10801060
